Organism: Mus musculus
Source: Mouse Genome Informatics, Mammalian Phenotype annotations of single-gene genotypes

Genes whose perturbation gives this phenotype (1):
- Spry2 (sprouty RTK signaling antagonist 2): Spry2<tm1.1Mrt>/Spry2<tm1.1Mrt> PMID:34423857

Phenotype: wide intermaxillary suture
an abnormally increased width of the anterior median suture between the two maxillae of the upper jawbone for age-related norms
Identifier: MP:0030425
Synonyms: broad intermaxillary suture; broadened intermaxillary suture; large intermaxillary suture; wide spaced intermaxillary suture; widened intermaxillary suture
Parent terms: is a abnormal intermaxillary suture morphology
